microRNA set: SUV39H1
Species: Homo sapiens
Database: miEAA, miRTarBase mature

microRNAs (31):
- hsa-miR-125b-5p
- hsa-miR-1275
- hsa-miR-1296-3p
- hsa-miR-194-3p
- hsa-miR-196b-3p
- hsa-miR-331-3p
- hsa-miR-3616-3p
- hsa-miR-3689d
- hsa-miR-4436b-3p
- hsa-miR-4447
- hsa-miR-4472
- hsa-miR-4519
- hsa-miR-4525
- hsa-miR-4632-5p
- hsa-miR-4665-5p
- hsa-miR-4666b
- hsa-miR-4723-5p
- hsa-miR-4779
- hsa-miR-5010-5p
- hsa-miR-5698
- hsa-miR-615-3p
- hsa-miR-625-5p
- hsa-miR-6735-5p
- hsa-miR-6799-5p
- hsa-miR-6825-5p
- hsa-miR-6851-5p
- hsa-miR-6870-5p
- hsa-miR-6879-5p
- hsa-miR-7111-5p
- hsa-miR-7843-5p
- hsa-miR-98-5p
